regulation of hydrogen peroxide-induced cell death
Homo sapiens, miEAA, miRPathDB GO Biological process mature

microRNAs (7):
hsa-miR-1179 hsa-miR-1180-3p hsa-miR-199a-3p hsa-miR-222-3p hsa-miR-27a-3p hsa-miR-27b-3p hsa-miR-621
